Organism: Xenopus tropicalis
Source: Alliance of Genome Resources disease annotations
Evidence codes: IEA electronic annotation

Associated genes (4):
- cbfb (core-binding factor subunit beta): implicated via orthology, IEA based on CBFB (Hsa)
- flt3 (fms related tyrosine kinase 3): implicated via orthology, IEA based on FLT3 (Hsa)
- arhgap26 (Rho GTPase activating protein 26): implicated via orthology, IEA based on ARHGAP26 (Hsa)
- gmps (guanine monophosphate synthase): implicated via orthology, IEA based on GMPS (Hsa)

Disease: acute myelomonocytic leukemia
An acute myeloid leukemia that is characterized by the proliferation of both neutrophil and monocyte precursors.
Identifier: DOID:0081082
Synonyms: acute myeloid leukemia, M4; Acute Myelomonocytic Leukemias; Naegeli-Type Myeloid Leukemia
Parent terms: is a acute myeloid leukemia
